Organism: Mus musculus
Source: miEAA, miRWalk GO mature

microRNAs (4):
mmu-miR-124-3p, mmu-miR-181a-5p, mmu-miR-301b-3p, mmu-miR-362-5p

microRNA set: GO0005981 regulation of glycogen catabolic process
